# PRDM4

Organism: Homo sapiens
Source: Harmonizome dataset Pathway Commons Protein-Protein Interactions
Set type: interacting protein
Association: protein-protein associations from low-throughput or high-throughput protein-protein interaction data
Measurement: association by data aggregation

PR domain containing 4. The protein encoded by this gene is a transcription factor of the PR-domain protein family. It contains a PR-domain and multiple zinc finger motifs. Transcription factors of the PR-domain family are known to be involved in cell differentiation and tumorigenesis. An elevated expression level of this gene has been observed in PC12 cells treated with nerve growth factor, beta polypeptide (NGF). This gene is located in a chromosomal region that is thought to contain tumor suppressor genes. [provided by RefSeq, Jul 2008] (NCBI Entrez Gene Database, 11108)

Genes (12):
NGFR, HDAC2, SERTAD1, NRF1, HDAC1, NGF, SORT1, EIF4E, EMX1, UBC, SMAD3, HDAC3

Link: http://www.ncbi.nlm.nih.gov/gene/11108
